Transcription factor: Bhlhe41 (basic helix-loop-helix family, member e41) (part 2 of 2)
Species: Mus musculus
Database: UniBind robust binding sites
Method: ChIP-seq peaks with a well-placed motif match, within 1000 bases of a transcription start site; from most of the collection's experiments

Genes with a site, most supported first, continued:
Gm49041, Slc37a3, Mrps33, Agk, Ssbp1, Ezh2, Gm25283, Zfp746, Igf2bp3, Tra2a, Ccdc126, Pals2, Spmip4, Hnrnpa2b1, Cbx3, Hoxa7, Znrf2, Avl9, Kbtbd2, ENSMUSG00000108080, Nt5c3, Vmn1r4, Tigd2, Atoh1, Serbp1,
Gm42889, Igkj2, Igkj3, Igkj4, Igkj5, Rpia, Krcc1, Mir8112, Rmnd5a, Rnf103, Chmp3, ENSMUSG00000107406, Kdm3a, Immt, Gm44771, Usp39, Vamp8, Tgoln1, Pole4, Pcgf1, Mogs, Mob1a, Tet3, Sfxn5, Cct7,
Pradc1, Timcc, Tia1, C87436, Pcbp1, 1600020E01Rik, Gm44292, Anxa4, Rab43, Rab7, Mgll, ENSMUSG00000097730, Chchd6, Iqsec1, Nup210, ENSMUSG00000097693, 1810044D09Rik, Xpc, Lsm3, Slc6a6, Nr2c2, Slc25a26, Tmf1, Gm20705, Rybp,
Ppp4r2, Sumf1, Bhlhe40, 0610040F04Rik, Lmcd1, Gt(ROSA)26Sor, Ogg1, Gm15492, Vhl, Tatdn2, Tamm41, Plxnd1, Washc2, 9530062K07Rik, Marchf8, Gm44957, Rassf4, Hnrnpf, ENSMUSG00000042087, Gm43863, Ankrd26, Adipor2, Wnk1, Cecr2, Atp6v1e1,
Necap1, Lpcat3, Tpi1, Ptms, ENSMUSG00000055818, Cops7a, ENSMUSG00000065765, Zfp384, Gapdh, Rad51ap1, Ferry3, Parp11, ENSMUSG00000056771, Itfg2, Fkbp4, Gm10069, 2310001H17Rik, Ybx3, Lrp6, Gpr19, 2810454H06Rik, Cdkn1b, Atf7ip, Gm44140, Aebp2,
Pyroxd1, Kras, Gm15706, Bhlhe41, Gm44086, Tm7sf3, Med21, Klhl42, Ccdc91, ENSMUSG00000072660, Ergic2, 4732416N19Rik, Caprin2, Sinhcaf, ENSMUSG00000085355, Etfbkmt, Prkcg, Leng1, Gm15929, Leng8, D030047H15Rik, Ppp1r12c, Ppp6r1, Gm44878, Ube2s,
Zfp524, Gm44973, U2af2, Gm45133, Epn1, Rasl2-9, Zfp787, Gm45841, Gm36371, Zfp444, Zfp78, Zfp28, Zscan18, ENSMUSG00000109594, Rps5, Zbtb45, Trim28, Lig1, Zswim9, Nop53, ENSMUSG00000093249, Napa, Bbc3, Sae1, Gm45508,
Arhgap35, Gm44589, Calm3, Hif3a, ENSMUSG00000108807, Mir3100, Fbxo46, Opa3, Fosb, Ercc2, Trappc6a, Bloc1s3, Ppp1r37, Gemin7, Zfp296, Relb, Bcl3, Pvr, ENSMUSG00000090075, Zfp94, Smg9, Irgc, Xrcc1, Rps19, Arhgef1,
Pou2f2, Zfp526, Dedd2, Erf, Cic, Dmac2, Bckdha, Exosc5, Egln2, Snrpa, Actmap, Itpkc, Coq8b, Fbl, ENSMUSG00000109015, Dyrk1b, Zfp36, Sirt2, Nfkbib, Hnrnpl, Gm44702, Map4k1, Eif3k, Spred3, Yif1b,
Ppp1r14a, Gm26920, Zfp566, Nfkbid, Arhgap33, Kmt2b, Mir3569, Tmem147, Tmem147os, Usf2, Gm17077, ENSMUSG00000097750, Gm12758, ENSMUSG00000086526, ENSMUSG00000086184, Lsm14a, ENSMUSG00000108732, ENSMUSG00000097509, Ankrd27, Rgs9bp, Dpy19l3, Zfp507, E130304I02Rik, Gm30684, Zfp788,
Josd2, Emc10, Garin5a, Kcnc3, ENSMUSG00000109491, Akt1s1, Tbc1d17, Mir707, Irf3, Bcl2l12, Prr12, Rps11, Snord35b, Gm45713, Flt3l, Ppfia3, Mtag2, Gm45619, Ftl1, ENSMUSG00000110350, Bax, Dbp, ENSMUSG00000003271, Lmtk3, Cyth2,
Gm45444, Grwd1, ENSMUSG00000110020, Grin2d, Nomo1, Gtf2h1, Hps5, Tsg101, Tmem86a, Gm45474, Zdhhc13, E2f8, Gm2788, Prmt3, Fancf, Herc2, Gm34121, Ube3a, Klf13, Mphosph10, Mcee, Tars3, Tm2d3, Selenos, Gm45081,
Chsy1, Asb7, Lins1, Mef2a, Igf1r, Klhl25, Cib1, Gdpgp1, Prc1, Rccd1, Blm, Sec11a, Homer2, Ramac, Mex3b, ENSMUSG00000109383, ENSMUSG00000085080, Abhd17c, ENSMUSG00000097016, Eed, E230029C05Rik, Picalm, 2310010J17Rik, Tmem126a, Gm44907,
Tmem126b, Ddias, Prcp, Nars2, C230038L03Rik, Usp35, Kctd21, Alg8, Lrrc32, Thap12, ENSMUSG00000086477, Uvrag, Gm45185, Dgat2, Rps3, Snord15a, Xrra1, Spcs2, Pgm2l1, Gm34821, Mrpl48, Rab6a, Fchsd2, Lamtor1, Tomt,
Lrrc51, Art5, Pgap2, Nup98, Stim1, Gm45399, Trim12c, Trim30c, Trim3, Arfip2, ENSMUSG00000089847, Gm45799, Rrp8, Ilk, Taf10, Ppfibp2, Akip1, Dennd5a, Wee1, Zbed5-ps, Far1, Smg1, 4930583K01Rik, Gm45155, Rexo5,
Eri2, Eef2k, ENSMUSG00000053081, Usp31, Gga2, Ubfd1, Ears2, Rbbp6, ENSMUSG00000108452, Arhgap17, Sbk1, Lat, Tufm, Cln3, Sgf29, 2510046G10Rik, Aldoa, Tlcd3b, Doc2a, Tmem219, Sez6l2, Asphd1, Maz, Zfp553, Zfp764,
Zfp688, Srcap, 1700008J07Rik, Rnf40, Cfap119, Stx4a, Gm21974, Vkorc1, Fus, Armc5, Zfp696, Tial1, Gm32816, Sec23ip, Gm44672, Tacc2, Plekha1, ENSMUSG00000086108, 2310057M21Rik, Edrf1, Dhx32, Fank1, Glrx3, Bnip3, Echs1,
Sirt3, Psmd13, Pgghg, Ptdss2, Taldo1, Rplp2, Ap2a2, Tollip, ENSMUSG00000109936, Ctsd, Mrpl23, Ascl2, Tssc4, Nap1l4, Insr, Mcoln1, Pnpla6, Trappc5, Gm45231, Map2k7, Gm49320, Arglu1, Mir7654, Irs2, Rab20,
ENSMUSG00000096957, Ankrd10, Mir7238, Gm45592, Tubgcp3, 4931415C17Rik, Cul4a, Pcid2, Lamp1, Rasa3, Champ1, Coprs, Fbxo25, Agpat5, ENSMUSG00000095766, Atp7b, Alg11, Nek3, Slc25a15, 1810012K16Rik, Vdac3, Kat6a, Adam9, Tm2d2, Tacc1,
Nsd3, ENSMUSG00000110127, Ddhd2, Gm17484, Lsm1, Bag4, Rnf170, Hook3, Gm45692, Erlin2, Plpbp, ENSMUSG00000091154, Eif4ebp1, Mak16, Dusp4, Lonrf1, Pcm1, Asah1, Cyp4v3, Lrp2bp, Ankrd37, Cfap97, Acsl1, Casp3, Primpol,
Cdkn2aip, Dctd, Aga, Spcs3, Sap30, Clcn3, ENSMUSG00000045746, Msmo1, Tmem192, Gm45242, Naf1, Sh2d4a, Atp6v1b2, Slc18a1, Zfp869, Lpar2, Pbx4, Nr2c2ap, Slc25a42, Armc6, Sugp2, Crtc1, Ell, Jund, ENSMUSG00000080058,
Ifi30, ENSMUSG00000110575, Pik3r2, ENSMUSG00000100691, Arrdc2, Ocel1, Nr2f6, Unc13a, Rab8a, Gm16091, Fam32a, Ap1m1, Klf2, Eps15l1, Gm45779, Calr3, 1700030K09Rik, Med26, Tom1, Gm45822, Rasd2, Slc10a7, Rbmxl1, Smad1, Otud4,
Scoc, Pkn1, Ddx39a, Prkaca, Samd1, Il27ra, Brme1, Cc2d1a, Gm37352, D8Ertd738e, Nfix, Calr, ENSMUSG00000087685, Farsa, Syce2, ENSMUSG00000003812, Get3, Tnpo2, Dhps, 4921524J17Rik, 1700051O22Rik, Neto2, Mir8109, Siah1a, ENSMUSG00000074178,
Heatr3, ENSMUSG00000055968, Mir7071, Tent4b, Adcy7, Gm6658, Mt2, Mt1, Nlrc5, ENSMUSG00000097194, Cpne2, Ciapin1, Coq9, Kifc3, Cfap20, Ndrg4, Slc38a7, Phaf1, B3gnt9, Atp6v0d1, ENSMUSG00000104168, Pard6a, Acd, Nfatc3, Slc7a6os,
Prmt7, Smpd3, Zfp90, Utp4, Chtf8, Derpc, Vps4a, Gm16208, Pdf, Wwp2, Psmd7, Txnl4b, Dhx38, Dhodh, Zfp821, Ap1g1, Cmtr2, Vac14, Pdpr, ENSMUSG00000084808, Zfp1, Wwox, Cdyl2, Cmip, Hsbp1,
Mlycd, Mbtps1, Dnaaf1, Hsdl1, Usp10, ENSMUSG00000092329, 6430548M08Rik, Mir7687, Cox4i1, Emc8, Gm27021, Irf8, Map1lc3b, Zfp469, Cyba, Mvd, Piezo1, Aprt, Cdh15, Chmp1a, Spata33, Spire2, Afg3l1, Abcb10, Taf5l,
2310022B05Rik, Arv1, Ttc13, Fsaf1, Gnpat, Sprtn, Exoc8, Tsnax, Map10, Ntpcr, Tarbp1, Irf2bp2, Tomm20, Gm10722, Gm11168, Gm10720, Gm10719, Gm10717, Mir101c, Kbtbd3, Aasdhppt, Tmem123, Cep57, ENSMUSG00000111097, Endod1,
Panx1, Med17, Bkgd, Taf1d, Cep295, Smco4, Pin1, Icam5, Mir1900, Gm47079, Fdx2, Gm49373, Keap1, Kri1, Ilf3, Qtrt1, Gm16853, Yipf2, Timm29, Smarca4, Prkcsh, Odad3, Zfp653, Gm16845, Gm49318,
Ecsit, Anln, Rp9, Dpy19l1, Gm47772, Herpud2, Gm29642, Septin7, Zbtb44, ENSMUSG00000111673, Aplp2, Prdm10, 4930517E14Rik, Fli1, Cdon, Ddx25, Hyls1, Pate2, Stt3a, Gm26787, Gramd1b, Hspa8, ENSMUSG00000086360, Sorl1, ENSMUSG00000111167,
Tbcel, Usp2, Cbl, Hinfp, Vps11, Sik3, Zpr1, Rexo2, Gm5617, Rbm7, Usp28, Dixdc1, Arhgap20, Ddx10, Npat, Atm, Cul5, Gm16124, Slc35f2, Dmxl2, Ube2q2, Nrg4, Tmem266, Etfa, Hmg20a,
Peak1, Snupn, Sin3a, Prmt2ip, Scamp5, Rpp25, Ulk3, Clk3, Nptn, Adpgk, Hexa, Parp6, Pkm, Myo9a, Senp8, Fem1b, ENSMUSG00000094201, Map2k5, 2300009A05Rik, Gm16759, Aagab, Iqch, Hacd3, Clpx, Mtfmt,
Spg21, Trip4, Ppib, Ciao2a, Usp3, Vps13c, Gtf2a2, Rnf111, Mindy2, Gm10642, Polr2m, Rfx7, 4930509E16Rik, Gm20649, Onecut1, Mapk6, 4933433G15Rik, Gclc, Myo6, Irak1bp1, Phip, ENSMUSG00000102882, Ube3d, Cep162, Snx14,
Syncrip, Snhg5, Morf4l1, Dipk2a, U2surp, Gm28424, Atp1b3, Rnf7, Slc25a36, Pik3cb, Armc8, Nck1, Stag1, Pccb, Msl2, Cep63, Anapc13, Topbp1, Cdv3, Dnajc13, Gm37563, Twf2, Dusp7, Abhd14b, Abhd14a,
Tex264, Rbm15b, Manf, ENSMUSG00000090207, Dock3, ENSMUSG00000092963, Mapkapk3, Rassf1, Ifrd2, Gm16343, Ip6k1, 4930535L15Rik, Dag1, Rhoa, Tcta, Usp4, Nckipsd, Slc26a6, Ccdc51, Tma7, Map4, Mir6236, Elp6, Scap, Ptpn23,
Nbeal2, Pdcd6ip, Dync1li1, Cmtm6, Stt3b, Azi2, Oxsr1, Csrnp1, ENSMUSG00000111639, Eif1b, D830035M03Rik, Rpl14, Trak1, Nktr, Abhd5, Tcaim, Exosc7, Zdhhc3, Sacm1l, Ppp2r3d, Flicr, Ppp1r3f, Ccdc22, Gm36995, Gpkow,
Otud5, Pim2, Suv39h1, Bcor, Atp6ap2, Ddx3x, Jade3, Uba1, Slc25a5, Nkrf, Ndufa1, Rnf113a1, ENSMUSG00000080942, Cul4b, Aifm1, Phf6, Fmr1, ENSMUSG00000098736, Cd99l2, Hmgb3, Vma21, Fam50a, Dkc1, Tab3, Pcyt1b,
Pdk3, Zfx, Fam90a1b, Apoo, Foxo4, Ogt, Ercc6l, ENSMUSG00000098262, Jpx, ENSMUSG00000099189, Ftx, ENSMUSG00000099126, Magt1, Atp7a, Pgk1, Chmp1b2, Tent5d, Gla, Hnrnph2, Armcx6, Armcx3, Morf4l2, BC065397, Acsl4, Phf8,
Huwe1, Ribc1, Smc1a, Kdm5c, Tspyl2, Rragb, Eif1ax, Rbbp7, Ap1s2, Zrsr2, Siah1b, Fancb, Mospd2, Tcea1, Rb1cc1, ENSMUSG00000090031, Pcmtd1, Vcpip1, Gm39590, Ncoa2, Tram1, Lactb2, Ube2w, Gm38342, Ly96,
Jph1, Mcm3, Tram2, Gm28287, Plekhb2, Neurl3, Arid5a, Kansl3, Sema4c, ENSMUSG00000087589, Mgat4a, Cracdl, Chst10, Uxs1, Slc39a10, Myo1b, Nemp2, Hibch, Ormdl1, Pms1, Gm28778, Boll, Plcl1, Maip1, Tyw5,
Orc2, Gm15834, Nbeal1, Creb1, Fzd5, Rpe, Atic, Mreg, Tmbim1, Ttll4, Tuba4a, Mrpl44, Irs1, Rhbdd1, Armc9, Dgkd, Gm19582, Hes6, Hdac4, Dusp28, Mterf4, Gm28535, Stk25, Gm28536, Dtymk,
Ing5, Fam174a, Gin1, Ppip5k2, Epb41l5, Ccdc93, Tmem163, Nucks1, Slc60a1, Pik3c2b, Btg2, Ppp1r12b, Arl8a, Csrp1, Camsap2, Zfp281, Platr23, Dennd1b, Gm37045, Zbtb41, Tpr, Odr4, Swt1, Trmt1l, Rnasel,
C230024C17Rik, A830008E24Rik, Ier5, Xpr1, Ralgps2, ENSMUSG00000101905, ENSMUSG00000049881, Rasal2, Zbtb37, Gas5, Gm26224, Gm22489, Mpc2, Dcaf6, ENSMUSG00000102363, Uck2, ENSMUSG00000102909, Uap1, Gm37748, Atf6, Dusp12, Gm26620, Arhgap30, Usf1, Igsf9,
Opn3, Chml, Wdr26, Cnih3, Srp9, Degs1, Iars2, Gm37785, Bpnt1, Cenpf, Smyd2, Rps6kc1, Angel2, Pacc1, Kcnh1, Utp25, ENSMUSG00000099208, Esr1, Katna1, Hivep2, Heca, Map3k5, Pde7b, Myb, E030030I06Rik,
Tbpl1, LOC139637970, Rps12, Gm23130, Hint3, Ncoa7, Rwdd1, Gm48045, Marcks, Slc60a2b, ENSMUSG00000097890, Amd1, Cep57l1, Sesn1, Cd24a, Man1a, Gm16998, Lims1, Sh3rf3, ENSMUSG00000055958, Mcu, ENSMUSG00000071280, Dnajb12, Vsir, Lrrc20,
Hk1, Hk1os, Jmjd1c, Zfp365, Derl3, Pcnt, Slc19a1, Pofut2, Gm10941, Adarb1, Pttg1ip, Cfap410, Arhgap45, Midn, Mob3a, Izumo4, Dot1l, Tmprss9, Cactin, Ncln, Zfp938, Gm4924, Nfyb, Chst11, Slc41a2,
Nuak1, Gm47962, Tcp11l2, Hsp90b1, Ttc41, ENSMUSG00000092686, ENSMUSG00000054027, Nup37, Parpbp, Cfap54, Cep83, Cep83os, ENSMUSG00000112289, ENSMUSG00000055108, Dusp6, Ccdc59, Mettl25, Pawr, Csrp2, Atxn7l3b, ENSMUSG00000097185, Cct2, Cpsf6, Slc35e3, Gm48435,
Ppm1h, Mir8104, Mon2, Dctn2, Stat6, Zbtb39, Spryd4, Myl6b, Zc3h10, Rpl41, Ikzf4, Drg1, 4921536K21Rik, Dusp18, Mtfp1, H2az2, Tbrg4, Fignl1, Pno1, Dnaaf10, Rab1a, Cep68, Slc1a4, Lgalsl, Gm12037,
Ugp2, Gm12043, Usp34, Bcl11a, Pnpt1, ENSMUSG00000085772, Snrnp25, Fbxw11, Rars1, Lsm11, Nipal4, Trim41, Mapk9, Tbc1d9b, Hnrnph1, Clk4, Msantd5l, Rmnd5b, Ppp2ca, ENSMUSG00000093006, Skp1, Hspa4, Zcchc10, Csf2, Rapgef6,
Hint1, Gemin5, Sh3bp5l, Guk1, Pemt, 4930412M03Rik, Llgl1, Ulk2, Akap10, Cenpv, Gas7, Rangrf, Tmem107, Aloxe3, Cntrob, Trappc1, Chd3, Acap1, Gps2, Bacc1, Gm21988, Rnasek, Arrb2, Med11, Pld2,
ENSMUSG00000072768, Mink1, Gm12319, Rpain, Nup88, Med31, 4930563E22Rik, Ube2g1, Mnt, Dph1, Crk, Ywhae, Tlcd3a, Dbil5, Gemin4, Nxn, Timm22, Trp53i13, Mir7653, Slc46a1, Poldip2, Vma12, Wsb1, Zfp207, Lig3,
Gm11423, AA465934, Taf15, Dusp14, Znhit3, Usp32, Bcas3, Rnft1, Ypel2, Mtmr4, Tmem100, Nme1, Nme1-nme2, Tob1, Luc7l3, Mrpl27, Eme1, Dlx4, Igf2bp1, Gm29202, Ube2z, Atp5mc1, Kpnb1, Pip4k2b, Mir8102,
Fbxo47, Gm11630, Rpl19, Pgap3, Gjd3, Cnp, Stat5b, Ezh1, Rpl27, Brca1, Lsm12, Ubtf, Map3k14, ENSMUSG00000078635, Plekhm1, Dcaf7, Smarcd2, Tcam1, Prkca, Amz2, Prkar1a, Mtnap1, Vcf1, Gga3, Mrps7,
Mif4gd, H3f3b, Unc13d, Trim47, Prpsap1, Septin9, Pgs1, ENSMUSG00000088119, Gaa, Eif4a3, Baiap2, Gm11767, ENSMUSG00000085501, Faap100, Hgs, Arl16, Alyref, Anapc11, Npb, Pcyt2, Foxk2, Wdr45b, Dnajc27, Adcy3, Ncoa1,
Ldah, ENSMUSG00000112694, Rhob, Rdh14, Trib2, ENSMUSG00000097580, Rock2, Adam17, Gm49586, Gm47750, Rps7, Cbll1, Hbp1, 4933406C10Rik, F730043M19Rik, Dock4, Zfp277, Pnpla8, Gm47096, G2e3, Heatr5a, Mettl28, Srp54a, Ppp2r3c, Prorp,
Fkbp3, Mis18bp1, Rps29, ENSMUSG00000099021, ENSMUSG00000105788, ENSMUSG00000106279, Klhdc1, 5830428M24Rik, Sos2, Jkamp, L3hypdh, Sgpp1, Mthfd1, Gm47525, Sptb, Gphn, Gm48226, Rad51b, Zfyve26, Actn1, Ttc9, Pcnx1, Acot1, Isca2, Npc2,
Zc2hc1c, Nek9, Sptlc2, Eml5, Gm26839, Gm10433, Gm48296, Rps6ka5, Gsc, ENSMUSG00000114826, Ccdc85c, Begain, Dlk1, Wdr20, Tecpr2, Cinp, Adss1, Clba1, ENSMUSG00000076676, Zfp386, Cdca7l, Sp4, Net1, Klf6, Pfkp,
Ryr2, Edaradd, Arid4b, Trim27, Zkscan8, H4c11, H4c9, ENSMUSG00000104750, H4c8, Gm11335, H4c6, H4c4, H4c3, H4c2, ENSMUSG00000075029, Trim38, Carmil1, BC005537, Sox4, Mboat1, Cdyl, Gm47061, Smim13, Hivep1, Gm47523,
ENSMUSG00000097375, Bicd2, Secisbp2, Diras2, Auh, Sptlc1, Sfxn1, Higd2a, Nop16, Cltb, Uimc1, Lman2, Ddx41, ENSMUSG00000114633, Smad5, ENSMUSG00000098328, ENSMUSG00000098614, ENSMUSG00000098732, Kif27, Naa35, Tut7, ENSMUSG00000114354, Slc35d2, 1810034E14Rik, Zfp455,
Zfp729b, Zfp729a, ENSMUSG00000114923, Zfp738, Srd5a1, Nsun2, Lpcat1, Slc12a7, Cep72, Gm47467, Gm46430, Cast, 9330111N05Rik, Gm4211, Atg10, Fam151b, Mtx3, Tent2, Homer1, Tbca, Hexb, Fcho2, Gtf2h2, Marveld2, Ccnb1,
Slc30a5, Mast4, Erbin, Trappc13, Trim23, Shld3, Plk2, Mier3, Ankrd55, Mtrex, Dhx29, Kctd6, Ube2e1, Gm2237, Ppp3cb, 1810062O18Rik, Gm32307, Ppif, Arf4, ENSMUSG00000090861, Tasor, Tkt, Arhgap22, Tspan14, Txndc16,
Gpr137c, Gch1, Wdhd1, Socs4, Gm49150, Ap5m1, Exoc5, Parp2, Rpph1, Dad1, Abhd4, Mrpl52, Haus4, Pabpn1, Dcaf11, ENSMUSG00000053588, Tm9sf1, Gm49747, Dhrs1, Nop9, Zmym2, Cryl1, Fgf9, Spata13, Mipep,
Mipepos, Kpna3, ENSMUSG00000102151, Rnaseh2b, Ctsb, Gata4, Zfp395, Gm48449, Bnip3l, R3hcc1, Tnfrsf10b, Slc39a14, Dmtn, Xpo7, Mlnr-ps, Lrrc63, Lcp1, Gtf2f2, Tsc22d1, Ccdc122, Lacc1, Vwa8, Kbtbd7, Sugt1, Bora,
Mzt1, Pibf1, Dis3, Commd6, Mycbp2, Obi1, Rbm26, Gm31072, 1700100I10Rik, Mir17hg, Rap2a, Ubac2, ENSMUSG00000102112, Tm9sf2, ENSMUSG00000085615, Tmtc4, Rpl37, Ptger4, Rictor, Dnajc21, Tars1, Mtmr12, Drosha, 6030458C11Rik, Ank,
Dap, Laptm4b, Fbxo43, Spag1, Azin1, Gm49077, Slc25a32, Dcaf13, Eif3h, Utp23, Derl1, 9130401M01Rik, Fam91a1, Rnf139, Gm49356, Lratd2, ENSMUSG00000097493, Pvt1, ENSMUSG00000098998, Tmem71, Phf20l1, ENSMUSG00000116289, 4933427E11Rik, Jrk, Ly6c2,
Hsf1, Bop1, Kifc2, Zftraf1, Lrrc14, Recql4, Nol12, Micall1, Pla2g6, Sun2, Gm16576, ENSMUSG00000116125, Rpl3, ENSMUSG00000105167, Gm23220, Xpnpep3, St13, Polr3h, Xrcc6, Desi1, Srebf2, Smdt1, Naga, Phf21b, Prickle1,
Pus7l, Irak4, Ano6, Slc38a1, Pced1b, Amigo2, Senp1, ENSMUSG00000097150, Fkbp11, Ddn, ENSMUSG00000097414, Kmt2d, Cox14, Pou6f1, Gm49492, Galnt6, Hoxc5, Mir615, Cbx5, Zfp385a, Trap1, Adcy9, Tfap4, Pam16, Anks3,
Dnaaf8, Socs1, Litaf, ENSMUSG00000076258, Zc3h7a, Ntan1, ENSMUSG00000099314, Ube2v2, Spidr, Yars2, Mapk1, Snap29, Pi4ka, Klhl22, Gsc2, Hira, Mrpl40, Iglv3, Eif2b5, Ap2m1, Clcn2, St6gal1, BC106179, Ccdc50, Acap2,
Ppp1r2, Pak2, Wdr53, Fbxo45, Lrch3, Heg1, Hacd2, ENSMUSG00000116840, Sec22a, Slc49a4, Cox17, ENSMUSG00000095464, Ccdc191, Qtrt2, Spice1, Rmp64, Cip2a, Dzip3, ENSMUSG00000022639, Nfkbiz, Nxpe3, Cep97, Nit2, ENSMUSG00000097876, Cpox,
Nsun3, Nrip1, 4930478L05Rik, Mir155hg, Sod1, Tmem50b, Dnajc28, Atp5po, ENSMUSG00000087190, Rcan1, Chaf1b, Pigp, Ttc3, Brwd1, ENSMUSG00000117289, Hmgn1, Lca5l, ENSMUSG00000023809, Acat2, Wtap, Zfp52, 9330136K24Rik, Zfp944, Zfp758, Paqr4,
Flywch1, Gm16275, Kctd5, ENSMUSG00000085185, Ntn3, Pgp, Spsb3, Nubp2, Mrps34, Eme2, Nme3, Mapk8ip3, Axin1, Kifc5b, Rps10, ENSMUSG00000087387, Gm49804, Pacsin1, Tcp11, Gm50238, Fkbp5, ENSMUSG00000066170, ENSMUSG00000097714, Stk38, ENSMUSG00000117050,
BC004004, Mtch1, Pim1, Gm26885, Cbs, Sik1, Brd4, Gm26549, Angptl4, Cd320, H2-K1, Tap1, Psmb9, 1110038B12Rik, Gm25744, Hspa1l, Hspa1a, Abhd16a, Lst1, Gm22589, Mdc1, Ppp1r18, Abcf1, Trim26, Cd2ap,
Mrps18a, Polh, Xpo5, Zfp318, Rpl7l1, Ubr2, Ccnd3, Tomm6, Tomm6os, Pot1b, Mpnd, Chaf1a, Ptprs, Ndufa11, Vmac, Dus3l, Rfx2, Alkbh7, Vav1, Man2a1, Strn, Zfp36l2, Ppm1b, 1110020A21Rik, Prkce,
Rhoq, Mcfd2, Ttc7, 4833418N02Rik, Calm2, Foxn2, Ppp1r21, Crem, Bambi, Svil, Usp14, B4galt6, Ino80c, Kdm3b, Sil1, Gm50149, Ube2d2a, Hars1, Hars2, Zmat2, Diaph1, Hdac3, Rell2, Gnpda1, Gm50397,
Pggt1b, Ccdc112, Fem1c, Tmed7, Eif1a, Commd10, ENSMUSG00000117588, Dtwd2, Gm16283, Dmxl1, Phax, Aldh7a1, Slc26a2, Ppargc1b, Txnl1, Prelid3a, Ptpn2, Zbtb7c, Hdhd2, Pstpip2, F830208F22Rik, 4930445N18Rik, Zfp516, Cndp2, Timm21,
Fbxo15, ENSMUSG00000024869, Gm16312, Nudt8, 4833408A19Rik, Gstp1, Cdk2ap2, Tmem134, Aip, Ptprcap, ENSMUSG00000097233, Lrfn4, Rbm14, Gm21992, Pacs1, Drap1, AI837181, Cfl1, Rela, Sipa1, Frmd8, Sac3d1, Snx15, Map4k2, Fkbp2,
Otub1, Spindoc, ENSMUSG00000099923, Slc3a2, Gm25855, Gm25894, ENSMUSG00000108414, Polr2g, Hnrnpul2, Ttc9c, Ints5, Ddb1, Tkfc, Vps37c, Gnaq, Gm50277, Ostf1, Nmrk1, D030056L22Rik, Klf9, Uhrf2, Tnks2, Gm25268, Hhex, Gm38345,
Fra10ac1, Sorbs1, Tm9sf3, Frat2, Pgam1, Hoga1, Avpi1, Hps1, Gm16244, Sfxn3, Kazald1, Armh3, 4930505N22Rik, Hps6, Sufu, Taf5, Slk, ENSMUSG00000092966, Itprip, Mxi1, Dusp5, Gm50394, Gpam, ENSMUSG00000118099, Ccdc186,
Ablim1, Pdzd8, Prdx3, Grk5, Csf2ra, Fam171a1, Suv39h2, ENSMUSG00000086430, Sec61a2, ENSMUSG00000085818, Echdc3, Ankrd16, Fbh1, Mllt10, 4921504E06Rik, Otud1, Psd4, Anapc2, Ssna1, Dpp7, Npdc1, Paxx, Edf1, Camsap1, Nacc2,
Inpp5e, Notch1, Surf4, Stkld1, Gfi1b, Tsc1, Ak8, Spaca9, Odf2, Zer1, Nup188, Dolk, Fubp3, Exosc2, Nup214, Dpm2, St6galnac4, Cdk9, Mir2861, Mir3960, Slc2a8, Garnl3, Cntrl, Rab14, Ttll11,
Morn5, Ndufa8, Zbtb6, Dennd1a, ENSMUSG00000085201, Wdr38, ENSMUSG00000085755, Arhgap15, Zeb2, Zeb2os, ENSMUSG00000098367, ENSMUSG00000099117, Rbm43, Gpd2, ENSMUSG00000054181, Wdsub1, Cd302, Cobll1, ENSMUSG00000086881, Gorasp2, Gm26558, Metap1d, Ola1, Gpr155, ENSMUSG00000087176,
Wipf1, Chn1, Nfe2l2, E030042O20Rik, Agps, Selenoh, Psmc3, Gm13778, Arfgap2, Dgkz, Phf21a, Ext2, Gm10800, Lmo2, Cstf3, Eif3m, Nop10, Spred1, Eif2ak4, Ankrd63, Vps18, Rtf1, AV039307, Ttbk2, Ppip5k1,
Tmem87b, Chchd5, Slc20a1, Gm56350, Ptpra, Mrps26, 4930473A02Rik, Pank2, Rnf24, Gpcpd1, AU019990, Tmx4, Kiz, Xrn2, Napb, Csnk2a1, Rbck1, H13, Pdrg1, Eif2s2, Ahcy, ENSMUSG00000109877, Acss2, Rbm39, Rpn2,
Mroh8, Ift52, Tox2, Ttpal, Sys1, Gm14302, Gm20458, Dbndd2, Pcif1, Ncoa5, Ncoa3, Gm11464, Stau1, B4galt5, Slc9a8, Snai1, Ube2v1, Gm14321, Ptpn1, Ripor3, Gm14236, Adnp, Bmp7, Pmepa1, Pmepa1os,
Gnas, Psma7, Ss18l1, Ythdf1, Uckl1, Zfp512b, Pcmtd2, Pex2, Pag1, Ca13, Ythdf3, Mtfr1, Gyg1, Fndc3b, Mynn, Skil, Zfp639, Actl6a, Dcun1d1, ENSMUSG00000085655, Spry1, Gm42922, Hspa4l, Abhd18, 6430590A07Rik,
ENSMUSG00000103843, D3Ertd751e, Sclt1, Gm37007, Exosc8, Alg5, Tsc22d2, Siah2, 4930593A02Rik, Ift80, Smc4, Kpna4, Pdgfc, Ctso, Plrg1, Tmem131l, Ntrk1, Gpatch4, Lmna, Khdc4, Gm43714, Gm15417, Crtc2, Pogz, Ensa,
Mcl1, Rprd2, Plekho1, Otud7b, ENSMUSG00000097299, ENSMUSG00000097539, Pex11b, Gm42957, Bcl9, Chd1l, Gm43075, Sec22b, Gm15999, Gm42819, Tspan2, Tspan2os, Sike1, Hipk1, Gm24223, Rap1a, Wdr77, Atp5pb, Gm42890, Kcna3, Ahcyl1,
Sars1, Taf13, Cdc14a, Ptbp2, Elovl6, Gm35986, Gar1, Tet2, Gm42567, Rap1gds1, Lmo4, Mcoln2, Gm43573, Fubp1, Dnajb4, Rabggtb, ENSMUSG00000065463, Gm43400, Acadm, Cryz, Tyw3, Lrriq3, Fpgt, Tmem67, Ripk2,
Parail, Cpne3, Coq3, Pou3f2, Mdn1, ENSMUSG00000081592, Ube2j1, 4933421O10Rik, Pm20d2, Rars2, Orc3, Dnajb5, Tln1, Creb3, Rnf38, Nans, Tmem38b, n-R5s185, Ecpas, Slc31a2, Pole3, 4933430I17Rik, Tle1, C630043F03Rik, Psip1,
Rps6, Mllt3, Gm12631, Klhl9, Gm26566, Gm12607, Plaa, Jun, Cyp2j6, Nfia, Usp1, Atg4c, E130102H24Rik, Mier1, Ssbp3, Tmem59, Tceanc2, Lrrc42, Ift25, Scp2, Orc1, Prpf38a, Osbpl9, Eps15, 9630013D21Rik,
Cmpk1, Gm24045, Nsun4, Hectd3, ENSMUSG00000095676, Ipo13, St3gal3, Elovl1, Ccdc30, Rlf, Pabpc4, Akirin1, ENSMUSG00000098760, Adprs, Zmym4, Ak2, Yars1, S100pbp, Zbtb8a, Bsdc1, Ptp4a2, Spocd1, Pum1, Tmem200b, Gm50475,
Snora73a, Snhg3, Med18, Wdtc1, Tent5b, Ldlrap1, Maco1, Rsrp1, Runx3, Srrm1, Nipal3, Ifnlr1, Pnrc2, Eloa, Id3, Hnrnpr, Usp48, Hp1bp3, ENSMUSG00000078519, Ddost, Iffo2, Aldh4a1, Rcc2, Crocc, Tnfrsf8,
Zfp933, Plod1, Exosc10, Tardbp, Kif1b, Errfi1, 1700045H11Rik, Per3, Cdk11b, Gm16023, Mib2, Tmem240, 1500002C15Rik, Plekhn1, Samd11, ENSMUSG00000111895, Fam133b, Gm43017, Pex1, Rbm48, Elapor2, Gm15734, Napepld, Klhl7, Abcf2,
Tmem214, Agbl5, Preb, Rbks, Babam2, Maea, Nsd2, Nicol1, Slc75a1, Ablim2, Gm43184, Gm43183, Anapc4, Smim20, Stim2, Rell1, C030018K13Rik, Klhl5, Chic2, Gsx2, Cenpc1, Grsf1, Cox18, Mthfd2l, Nup54,
Scarb2, 2010109A12Rik, Ccni, Antxr2, Gm42759, Lin54, ENSMUSG00000088742, Cops4, ENSMUSG00000087786, Plac8, Arhgap24, ENSMUSG00000099061, Gm29464, Btbd8, Gm43592, Tpst2, Srrd, Hps4, Gm42913, Alkbh2, Fam222a, 2210016L21Rik, ENSMUSG00000094377, ENSMUSG00000096243, Rab35,
1110006O24Rik, Bicdl1, Pebp1, Ksr2, Ppp1cc, Pptc7, Vps29, Rad9b, Atp2a2, P2rx4, Tmem120b, Hip1r, Rilpl2, Tmed2, Ncor2, Crcp, Asl, Tpst1, Sbds, Tyw1, Lat2, Eif4h, Limk1, Por, Prkrip1,
Vgf, Gm43012, Epo, Gnb2, Nyap1, Spacdr, Ppp1r35, Sun1, Zfand2a, Brat1, Gna12, Foxk1, Spdye4b, Rbak, Cyth3, Bhlha15, Smurf1, Arpc1a, Atp5mf, Zkscan14, Zfp655, Mtus2, Gm15721, Gm15409, ENSMUSG00000108207,
Gm42791, 5930430L01Rik, B3glct, N4bp2l2, Pon2, Slc25a13, St7, ENSMUSG00000098567, ENSMUSG00000098767, ENSMUSG00000098874, Arf5, Irf5, Tnpo3, Lncpint, Cyren, Wdr91, Ubn2, Zyx, Gm44284, Tpk1, Pdia4, Zfp777, ENSMUSG00000092928, Hibadh, Mturn,
Gm28402, Pyurf, Herc3, Hpgds, Gng12, ENSMUSG00000053442, Igkj1, Kcmf1, Loxl3, Dok1, Aup1, Htra2, ENSMUSG00000079511, Ccdc142, Dguok, Smyd5, Tprkb, Nat8f1, Gfpt1, Sec61a1, Gm44430, Mcm2, Zxdc, Klf15, Gm44117,
Slc41a3, Chchd4, Tmem43, Foxp1, Trnt1, Thumpd3, Gm43868, Setd5, Efcab12, Tmcc1, Bms1, Pex26, M6pr, Phb2, Emg1, Grcc10, Rnu7, Cdca3, Usp5, Nop2, Tigar, Cracr2a, Foxm1, Rhno1, Gm44000,
Magohb, Gm44958, Ddx47, Recql, Golt1b, Irag2, Itpr2, Fgfr1op2, Ints13, Stk38l, Ipo8, 2610017A05Rik, Tmem238, Zfp329, Zfp446, Selenow, Ehd2, Dhx34, Ccdc9, Zc3h4, Prkd2, Ccdc61, Sympk, Foxa3, Meiosin,
Gipr, Gm25134, ENSMUSG00000097266, Klc3, Clasrp, Zfp428, Gsk3a, B9d2, Sertad1, Akt2, Map3k10, Plekhg2, Pak4, Samd4b, Fbxo27, Mrps12, Sars2, Fam98c, ENSMUSG00000099098, Ggn, Kcnk6, Dpf1, Zfp14, Tbcb, Polr2i,
E130208F15Rik, Cox6b1, Gpi1, Rhpn2, Uri1, Ccne1, 2610021A01Rik, Zfp473, Atf5, ENSMUSG00000074141, Nup62, Gm15545, Prmt1, Rras, Nosip, Prrg2, Rpl13a, ENSMUSG00000084519, Kcnj11, Kcnc1, Ldha, Nav2, Lrrk1, Arrdc4, Gm44686,
Polg, ENSMUSG00000108599, Zfp710, Idh2, Sema4b, Rps17, Btbd1, Tlnrd1, Tmem135, Gm44995, Me3, ENSMUSG00000092071, Hikeshi, Crebzf, Ankrd42, Gm37008, Clns1a, Rsf1os2, Gdpd5, Arrb1, Pold3, Lipt2, Coa4, ENSMUSG00000110195, Clpb,
Numa1, Xntrpc, Rnf121, Xndc1, Fhip1b, Gm45885, Mrpl17, Rpl27a, Snora3, Tmem41b, Swap70, Usp47, Bmal1, Psma1, Snord14a, Rps13, Gm44777, Gde1, Thumpd1, Polr3e, Mettl9, ENSMUSG00000053358, Ndufab1, Kdm8, Il4ra,
Xpo6, Atxn2l, Coro1a, Prrt2, Cd2bp2, Zfp771, Zfp747, Zfp747l1, Zfp764l1, Fbrs, Bcl7c, Mir762, Zfp668, Pycard, Gm45205, Bag3, Mcmbp, Nsmce4a, Pstk, Chst15, Zranb1, Uros, Bccip, Mgmt, 9430038I01Rik,
Mtg1, Rassf7, Cdhr5, Cd151, Gm10575, Chid1, Dusp8, ENSMUSG00000109958, Ppfia1, Fadd, Gm7461, Gm6410, Tnfsf13b, 9530052E02Rik, Ing1, Tfdp1, Kbtbd11, Mcph1, Vps36, Smim19, Slc20a2, Polb, Plekha2, ENSMUSG00000110148, Letm2,
ENSMUSG00000043794, Hgsnat, Thap1, Tti2, Snord13, Wrn, Purg, Gsr, Gtf2e2, ENSMUSG00000049476, Dctn6, Leprotl1, Saraf, Eri1, Mfhas1, Fgf20, Micu3, Mir7666, Vps37a, Cnot7, Slc25a4, Vegfc, Hmgb2, Galnt7, ENSMUSG00000110289,
Klhl2, Lzts1, Ndufa13, Tssk6, Yjefn3, Gatad2a, Upf1, Kxd1, Ssbp4, Gm45546, Lsm4, Mpv17l2, Mast3, Map1s, Cherp, Slc35e1, ENSMUSG00000097000, Nr3c2, Arhgap10, ENSMUSG00000097882, Prmt9, Lsm6, Zfp827, Mmaa, ENSMUSG00000097174,
Smarca5, Tecr, Adgrl1, Asf1b, Gm10644, Mir8111, Rnaseh2a, Junb, Hook2, Dnaja2, Brd7, Herpud1, Gm15890, Psme3ip1, Rspry1, Csnk2a2, Pdp2, Hsf4, Matcap1, ENSMUSG00000110611, Ctcf, Tsnaxip1, Ranbp10, Dus2, Ddx28,
Pla2g15, Slc7a6, Sntb2, Zfp612, Aars1, Rfwd3, Znrf1, Cfdp1, Gan, Plcg2, Gse1, 1700016A09Rik, Mthfsd, Fbxo31, ENSMUSG00000097812, Slc7a5, ENSMUSG00000074052, Zfpm1, Ankrd11, 2810013P06Rik, Drc4, Pgbd5, Egln1, ENSMUSG00000110498, Gm17535,
Birc2, Zfp317, Fbxl12, Ubl5, Dnmt1, Icam1, Pde4a, Slc44a2, Gm39302, ENSMUSG00000110915, Dnm2, Carm1, Ccdc159, Tmem205, Bbs9, Eepd1, Snx19, ENSMUSG00000111109, Nfrkb, Pus3, Chek1, Ei24, Msantd2, Sc5d, Rps25,
Trappc4, Scn2b, Sdhd, Timm8b, Sik2, Skic8, Ireb2, Cox5a, Ubl7, Islr2, Arih1, ENSMUSG00000074256, Smad3, Dis3l, Parp16, ENSMUSG00000095738, Rbpms2, Herc1, Gm23428, Aph1c, Gm17098, Rab8b, Lactb, Rora, Sltm,
Adam10, Myzap, Tcf12, Nedd4, Atosa, Myo5a, Lysmd2, Lrrc1, ENSMUSG00000099094, Cox7a2, Elovl4, Cyb5r4, Zfp949, 9330159M07Rik, Gm26611, Tmed3, Plscr1, Atr, 1700065D16Rik, Tfdp2, Rasa2, Nmnat3, Dbr1, Ppp2r3a, Rab6b,
Uba5, Acad11, Alas1, Gm33564, Parp3, Rrp9, Tusc2, Hyal2, Gm9917, Rbm6, Camkv, Gm37974, Gm20661, Rnf123, Qrich1, Pfkfb4, Gm38004, Shisa5, Nme6, ENSMUSG00000070282, Ccdc12, Mlh1, Epm2aip1, Ubp1, Cmtm7,
Gpd1l, Tgfbr2, Cmc1, Gm17399, Gorasp1, Ttc21a, Rpsa, Ctnnb1, Higd1a, ENSMUSG00000111079, Gm26797, Rbm3, Rbm3os, Xk, 1810030O07Rik, Usp9x, Kdm6a, Chst7, Slc9a7, Akap17b, Stag2, Utp14a, Zfp280c, Stk26, Htatsf1,
F8a, Bcap31, Abcd1, Emd, F8, Fundc2, Prkx, Snx12, Zmym3, Cxcr3, Chic1, ENSMUSG00000081004, Uprt, Cldn34c1, Tceal8, Tceal1, Hsd17b10, Kantr, Sat1, Phka2, Cdkl5, Txlng, Ca5b, Piga, Prps2,
Hccs, Gm15246
